pterosphenoid
Danio rerio, ZFIN single-gene phenotypes, by affected structure or process

Paired cartilage bones, flat and hexagonal in shape that contact the orbitosphenoid anteriorly. Roofed by the frontal and bordered posteriorly by the prootic and sphenotic, the pterosphenoid bears foramina that accommodate branches of the trigeminal and facial nerves.

Identifier: ZFA:0000419
Synonyms: pterosphenoids
Parent terms: is a endochondral bone; part of sphenoid region; part of chondrocranium
Aspect: zebrafish anatomy

Genes whose perturbation gives this phenotype (2):
- nkx3-2 (NK3 homeobox 2): (immobile) nkx3-2<el802/el802> ZDB-PUB-210120-15
- sp7 (Sp7 transcription factor): (poorly ossified) sp7<hu2790/hu2790> ZDB-PUB-160320-10
